ZNF81 (zinc finger protein 81)
Homo sapiens, ChEA3 tissue library, circulatory

Content: genes co-expressed with the factor in samples of this tissue

Co-expressed genes (300):
PROX2, CATSPERB, CCT4P2, AL138479.3, PINLYP, CTC-559E9.6, ABCG5, HNRNPA1P68, CCL19, MIA2, RP11-402K9.1, COX7CP1, RP11-829H16.5, SLC52A1, RP11-178C3.6, CTLA4, RFX4, SMPD4P1, HNRNPA1P3, ENPP7P8, RP11-206L10.8, HSPE1P18, RP11-254B13.4, ZNF101P2, RP11-490K7.4,
TSPAN32, RP11-369K16.1, ZDHHC4P1, OTUD7A, FPR2, ZNF14, IGDCC3, CD1C, RP11-122C5.2, ALG10, CRIP1P2, AMZ2P2, XX-CR54.1, AC011816.1, HIF1AP1, MRPL37P1, OR8S1, ATP13A5, RP11-144C15.1, RP11-767N6.2, TRAJ53, CLECL1, ARSF, TBCAP3, SERTAD4BP,
CASP16P, TRAJ26, S100A8, CCNT2P1, HPCAL4, KB-1410C5.4, OFD1P13Y, RP11-161H23.8, RPL30P1, RP11-537I16.2, AC087651.2, CYP2F1, RAD1P2, TRBV14, RP11-290D2.5, TRGVB, IL27, SUMO1P1, ALK, AC010150.1, TRAV26-1, PABPC1P5, AC254995.1, H2BW1, RP11-454H13.1,
OR5K2, APOOP5, TRAV13-1, HPGDS, EIF1P4, AL355480.3, RP11-640N20.1, CH17-262O2.2, CXorf65, RP11-187E13.3, EEF1A1P39, CTD-2017D15.1, RFPL2, SLC15A2, RP11-753C18.8, NSRP1P1, RSBN1L, SNRPGP1, RP11-478C6.4, RP11-496H1.1, RP11-328L11.1, NIPA2P2, RP11-356M17.1, CYCSP55, PRKN,
FXYD7, AF277315.13, IPMKP1, AIPL1, RPL7AP12, RPS29P13, CCT6A3P, RP3-403A15.1, RP3-323K23.3, RP11-511B7.1, FCER1A, RP11-307O1.1, TRGV3, KRASP1, CCL15, OR10AE3P, RP4-539M6.18, FAM209B, AC090154.1, FMO4, ABHD17AP3, AC073551.1, CRIP1P4, RP5-1053E7.2, SLC6A11,
AC208162.1, AC225828.1, AC254847.1, RP13-483F6.2, AL353898.1, CLEC4A, MYO1G, RP11-439K3.4, DOCK2, CTSG, PABPC1P3, RP11-344N17.11, AKR1C7P, RP3-437C15.1, RP11-249C24.12, ARL4AP1, CELA2A, RP11-77K12.7, AF165138.7, CTD-3141N22.1, FLACC1, MYL11, USP9YP3, RPL38P4, PTH2R,
KRTCAP3, TNFRSF18, FAAH2, ZNF257, RP4-612B18.3, AC107081.1, SNX31, RP11-164N20.2, FGF21, RP11-262M14.2, RP11-666A8.11, AC105052.1, RP11-654E17.2, PDCD1, MORN3, EIF1P5, ZNF8-ERVK3-1, KRIT1, SIRPB3P, ELOCP32, BEST2, RP11-288H12.3, RP11-402J7.2, RPL23AP58, RP11-577H5.1,
RP11-108B14.4, TMEM210, PAX3, RP11-209A2.1, RP4-736I12.1, H2BW2, CYCSP46, AC104843.4, RPL21P40, TRAF6P1, RYKP1, YWHAEP7, XXBAC-BCX105G6.12, AC006445.6, CTC-463N11.1, AC005086.1, CYP2D7, RPL21P136, CTD-2651B20.5, RP11-104C4.6, SUGT1P3, ZNF165, RP11-502F1.2, RP11-504P24.5, RP11-216N21.1,
RPL12P30, OR1J1, C9orf50, ZNF701, OTOG, RP11-686D22.6, RP11-270C12.3, TIMM17BP1, RP11-294O2.1, RP11-363H12.1, DYNLL1P6, LYLDT1, RP11-259P15.1, PTPN6, RP11-365O16.1, QRSL1P3, RP11-91I11.1, CD7, RP11-417B4.3, NDUFB4P9, DMRT1, HLA-DRB2, RP11-25H11.1, RP11-497K15.1, TRGV10,
IMMP1L, RPS26P34, RP11-490D19.8, FRG1KP, COX4I1P2, MCHR2, AC006445.7, RP11-157F20.1, PPIAP20, RPL21P107, RP11-364B6.2, RPS3AP1, ANKAR, OFD1, RP11-436J20.1, RP11-112N19.1, RP11-451M19.2, AC096649.1, TP53AIP1, SPTLC1P5, NPIPA3, RPS2P45, FAM153A, SEPTIN7P3, RPL5P20,
TRGV2, TMEM92, CTB-31N19.4, LPAL2, IPO7P1, CYP4F30P, TRAV12-3, RP11-183C12.1, FLJ42102, VWA7, CFAP52, RP11-959I15.1, RPL36AP6, SAXO5, ARMC8P1, RPL21P23, RAC1P1, RP11-321A17.3, MRPS21P3, RPL29P25, RP11-641C17.1, RP11-446E24.4, DENND1C, HCK, RPL31P59,
EIF5P1, RP11-66N5.2, RP11-175I6.1, EIF1P3, BOLL, BICDL1, RP11-162A23.5, TRPM6, RP11-569A2.2, TAGAP, CFHR3, ADGRG4, RP11-485C11.1, SH2D1A, NPM1P2, DSG3, SP140, AC068831.11, ARHGAP30, RGL4, HIGD1AP10, CCDC77, TBX19, RP5-890O15.3, TRAV18
